Organism: Homo sapiens
Source: DSigDB
Evidence: Therapeutic Target Database

Inhibitor (5):
CHRM1 CHRM2 CHRM3 CHRM4 CHRM5

Antagonist (1):
- CHRM3 (cholinergic receptor muscarinic 3)

Compound: BRL-55473
